Organism: Rattus norvegicus
Source: Reactome, Enrichment Map gene sets
Note: members projected from human orthologs

Genes (8):
Foxo1 Foxo4 Smad4 Smad2 Foxo3 Smad3 Foxo6 Foxg1

Pathway: FOXO-mediated transcription of cell cycle genes
Identifier: 10187037
